Organism: Mus musculus
Source: MSigDB 2026.2.Mm, GO biological process

Members (26):
- Agtr2 (angiotensin II receptor, type 2)
- Apoe (apolipoprotein E)
- Atp2b4 (ATPase, Ca++ transporting, plasma membrane 4)
- Cbs (cystathionine beta-synthase)
- Cd36 (CD36 molecule)
- Cygb (cytoglobin)
- Ddah1 (dimethylarginine dimethylaminohydrolase 1)
- Gm45837
- Gucy1a1 (guanylate cyclase 1, soluble, alpha 1)
- Gucy1a2 (guanylate cyclase 1, soluble, alpha 2)
- Gucy1b1 (guanylate cyclase 1, soluble, beta 1)
- Ins1 (insulin I)
- Ins2 (insulin II)
- Kcnc2 (potassium voltage gated channel, Shaw-related subfamily, member 2)
- Kdr (kinase insert domain protein receptor)
- Nos1 (nitric oxide synthase 1, neuronal)
- Nos2 (nitric oxide synthase 2, inducible)
- Nos3 (nitric oxide synthase 3, endothelial cell)
- Pde5a (phosphodiesterase 5A, cGMP-specific)
- Prkg1 (protein kinase, cGMP-dependent, type I)
- Rln1 (relaxin 1)
- Scarb1 (scavenger receptor class B, member 1)
- Spink1 (serine peptidase inhibitor, Kazal type 1)
- Spr (sepiapterin reductase)
- Thbs1 (thrombospondin 1)
- Vegfa (vascular endothelial growth factor A)

Set: GOBP_NITRIC_OXIDE_CGMP_MEDIATED_SIGNALING
nitric oxide-cGMP-mediated signaling
Exact source: GO:0038060
